Organism: Canis lupus familiaris
Source: Gene Ontology annotations
Aspect: molecular function
Evidence codes: IEA electronic annotation

Genes annotated directly (1):
- CTPS1 (CTP synthase 1): enables, IEA

Further genes annotated to more specific terms (2):
NTAN1, NTAQ1

GO term: protein asparagine deamidase activity
Catalysis of the reaction: L-asparaginyl-[protein] + H2O = L-aspartyl-[protein] + NH4+.
Identifier: GO:0160260
Parent terms: is a hydrolase activity, acting on carbon-nitrogen (but not peptide) bonds, in linear amides; is a catalytic activity, acting on a protein
Child terms with annotated genes: protein-N-terminal asparagine amidohydrolase activity (2); histone H1 asparagine deamidase activity (1)
